# metabolic process

Organism: Xenopus tropicalis
Source: Gene Ontology annotations
Aspect: biological process
Further genes annotated only to more specific terms: 4935
Evidence codes: IBA biological aspect of ancestor

A cellular process consisting of the biochemical pathways by which a living organism transforms chemical substances. This includes including anabolism (biosynthetic process) and catabolism (catabolic process). Metabolic processes includes the transformation of small molecules, as well  macromolecular processes such as DNA repair and replication, protein synthesis and degradation.

Genes annotated directly: involved in, IBA (37):
cyp2w1l cyp2j2 cyp2k1.8 cyp2w1 cyp2r1 cyp2j6l cyp2k4 MGC108322 cyp2ac1 cyp2k4.4 LOC100494741 LOC100490986 cyp2k6.3 LOC100492165 LOC100145285 LOC100491773 LOC105945483 cyp2b6 LOC100494900 cyp2f1l LOC101732279 cyp2u1 cyp2j6 cyp2f1.2 XB5848842
MGC69416 cyp2c19 cyp2k1.7 cyp2k6.2 LOC100495200 LOC100494435 cyp2f1 cyp2k1.3 cyp2e1.2 LOC105947503 LOC100491603 LOC100036663

Identifier: GO:0008152
Synonyms: metabolism
Parent terms: is a cellular process
Child terms with annotated genes: allantoin metabolic process (3); aldehyde metabolic process (38); generation of precursor metabolites and energy (170); translational initiation (44); peptide metabolic process (25); modified amino acid metabolic process (96); sulfur compound metabolic process (169); phosphorus metabolic process (590); phosphate-containing compound metabolic process (65); xenobiotic metabolic process (76); acetylcholine metabolic process (7); catabolic process (1085); biosynthetic process (2276); deoxyribonucleotide metabolic process (9); amine metabolic process (34); antibiotic metabolic process (1); phenol-containing compound metabolic process (33); choline metabolic process (6); secondary metabolic process (42); methylation (55); collagen metabolic process (36); tetrapyrrole metabolic process (22); ketone metabolic process (40); vitamin E metabolic process (1); indole-containing compound metabolic process (15); pigment metabolic process (30); hormone metabolic process (71); benzene-containing compound metabolic process (2); pteridine-containing compound metabolic process (24); flavin-containing compound metabolic process (2); macromolecule metabolic process (3270); primary metabolic process (4414); small molecule metabolic process (875); respiratory burst (4); amyloid-beta metabolic process (8); prosthetic group metabolic process (6); imidazole-containing compound metabolic process (6); demethylation (4); nitrogen cycle metabolic process (4); purine-containing compound metabolic process (269); pyridine-containing compound metabolic process (73); pyrimidine-containing compound metabolic process (39); reactive oxygen species metabolic process (33); epoxide metabolic process (3); prenylation (2); metabolite repair (1); hydrocarbon metabolic process (3); olefinic compound metabolic process (72); carbohydrate derivative metabolic process (599); lactone metabolic process (3); reactive nitrogen species metabolic process (7)
